Leukemia_Wouters09_19genes_SingleMutation
Homo sapiens, GeneSigDB

TableS2 19-probe set signature for CEBPA mutation in the context of the entire AML cohort

Tissue: Leukemia
Study organism: Human
Platform: affy_U133Plus2
Source paper: PMID 19171880, TableS21

Genes (16):
UGT2B28, SFXN3, NDFIP1, SHD, CEBPA, DLC1, SUCLG2, TNS3, MARVELD1, RAB34, LRRC28, RAB13, SVOPL, CTNNA1, HSPB1, UMODL1
